Organism: Homo sapiens
Source: Enrichr library Rummagene signatures
Set type: gene sets mined from supplementary tables of open-access papers
Resource: https://rummagene.com/

Labelled up (488):
A2M, ABCE1, ABHD2, ACBD5, ACSL3, ACTR2, ACTR3, ADAM9, ADAMTS1, ADAMTS15, ADCY1, ADORA2B, ADSS2, AHR, AIDA, ANKRD33B, ANXA1, ANXA2, ANXA2P2, ANXA6, AP1S3, AP3B1, APOL6, ARCN1, ARF6,
ARHGAP18, ARL5B, ARRDC3, ASCC3, ASPM, ASXL2, ATP2B1, AURKA, B4GALT1, B4GALT5, BARX1, BAZ1B, BCAT1, BHLHE40, BLTP3B, BPNT2, BRCA2, BUB1B, C3AR1, CAB39, CALU, CANX, CAP2, CBL, CCDC137,
CCDC15, CCDC47, CCDC59, CCDC71L, CCDC85B, CCL18, CCL2, CCL3, CCL3L1, CCL3L3, CCL4, CCL4L1, CCL4L2, CCL5, CCNA2, CCNB1, CCNB2, CCT7, CD164, CD180, CD244, CD52, CDC42EP3, CDC42SE1, CDC73,
CDCA7, CDK1, CDKN1A, CDS1, CENPE, CENPW, CHORDC1, CHST12, CIP2A, CKLF, CLIC4, CMPK1, CNIH1, CNOT1, COA7, COQ10B, CORO1C, CPD, CPE, CS, CSPG4, CSTB, CTCF, CTDSPL2, CUL3,
CXCL10, CYCS, DARS2, DCAF11, DCK, DCLRE1A, DCUN1D5, DDX18, DDX21, DDX24, DEGS1, DHX15, DHX40, DIDO1, DLAT, DLD, DLGAP5, DNAJA2, DOHH, DPY19L1, DPYD, DR1, DSCC1, DUSP4, E2F7,
ECM1, ECT2, EEA1, EEIG2, EIF1AX, EIF1AY, EIF2AK2, EIF3J, EIF4E, EIF4G2, ELOC, EMILIN2, EMP3, ENDOD1, EPS15, ERGIC2, ERO1A, ESCO2, ESYT1, EZR, FABP5, FABP5P3, FAM120A, FASN, FBN2,
FH, FOXM1, FZD7, GAL, GAS2L3, GATM, GFPT1, GLG1, GMFB, GNAI3, GNB4, GPD2, GPNMB, GPR180, GTF2H1, GTF3C3, H3-3A, H3-5, H3C13, H3C14, H3C15, HAUS2, HAVCR2, HDLBP, HEBP2,
HEG1, HES1, HIGD1A, HK2, HMGB1, HMGB3, HMOX1, HNRNPD, HSD11B1, HSP90AA1, HSP90AA4P, HSP90AB1, HSP90AB3P, HSPA13, HSPA4, HSPA4L, HSPA8, HSPB7, HSPH1, IER5L, IFIH1, IFIT1, IFIT1B, IFIT2, IFIT3,
IGF2R, IL1B, IL1RAP, IL1RN, INCENP, IPO11, IQGAP1, ISG15, ISG20, ITGB1, JAK2, KCNMB1, KIF11, KIF14, KIF18A, KIF20B, KIF4A, KIF4B, KIF5B, KLF10, KLF2, KLF6, KPNA2, KPNB1, LACTB2,
LAP3, LARS2, LBR, LDHA, LGR4, LMAN1, LMNA, LPCAT1, LPL, LRIF1, LRRC40, LRRC58, MAFB, MAN1A1, MANEA, MARS2, MBOAT7, MDFIC, ME2, MEFV, METAP2, METRNL, MKLN1, MMP14, MMP9,
MMS22L, MOB1A, MRPL19, MRPS30, MTDH, MYBL2, MYO1E, N4BP2, NAGA, NAMPT, NARS2, NBN, NCAPG, NCOA7, NDC80, NEK4, NEK7, NET1, NEXN, NIBAN1, NID1, NIPA2, NIPBL, NIPSNAP2, NKG7,
NPC1, NPTN, NRDC, NRIP3, NUCKS1, NUDT21, NUDT4, NUF2, NUP155, NUP205, NUP54, OAS2, OAS3, OASL, ODC1, OSBPL11, OTUD4, PA2G4, PABIR1, PAG1, PAICS, PAQR3, PARP14, PCNP, PDCD10,
PDE12, PDLIM1, PERP, PHLDA2, PIGK, PIGW, PIP4K2A, PIP4P2, PITPNC1, PLAUR, PLEKHF2, PLEKHM2, PLK1, PLP2, PLS3, PLSCR1, PNPT1, POGLUT3, POLR1F, POLR3D, POM121, POM121B, POM121C, PPM1D, PPP1R15A,
PPP1R27, PRDX3, PREB, PRKAR2A, PSAT1, PSMB2, PSMB9, PSMD1, PSMD14, PSME3IP1, PTBP1, PTDSS1, PTER, PTGES3, PTGR1, PTPN11, PTX3, QSER1, RAB10, RAB11A, RAB11FIP2, RAB39A, RAB6A, RAB6C, RAB6D,
RAB8A, RAB8B, RAD50, RAD51AP1, RALA, RAP1B, RAP1BL, RB1, RBBP8, RBL1, RBM27, RC3H2, RCN2, RFC3, RGS1, RHOB, RIPK2, RND3, RNF11, RNF2, ROCK1, RPF2, RRM1, RRM2, RXYLT1,
S100A10, SBDS, SCD, SEC23A, SELENOI, SEPTIN11, SERINC5, SETD3, SF3B3, SGCB, SGK1, SGO2, SHCBP1, SINHCAF, SKA1, SLC16A1, SLC19A2, SLC20A1, SLC25A12, SLC30A1, SLC31A1, SLC43A3, SLTM, SMARCA5, SMC1A,
SMC2, SMIM13, SNX3, SPC25, SPOPL, SPRED2, SPSB1, SPTLC2, SQLE, SRP72, SRP9, SSR1, SSR3, STAP1, STAT1, STBD1, STK3, STRN, STX3, SUB1, SUDS3, SUN2, TAF9B, TANK, TASOR,
TBC1D31, TCOF1, TDO2, TFRC, TGFB1I1, TGFBR1, THBD, TIPARP, TLE3, TLNRD1, TMED2, TMEM123, TMEM167A, TMEM216, TMOD3, TMX1, TNFRSF10A, TNFRSF10B, TNFRSF10C, TNFRSF10D, TNFRSF21, TNFSF10, TOMM40L, TOP1, TOP2A,
TPX2, TRAM1, TRIM25, TRIM33, TRUB1, TSNAX, TTL, TWIST1, TYW3, UBE2E1, UBE2S, UBR2, UBXN2A, UFD1, UFL1, UGP2, USO1, USP1, USP18, USP41P, VPS35, WARS1, WDFY1, WDR1, WDR43,
WWC2, XPNPEP1, XPO4, XRN2, XYLT1, YWHAG, YY1, ZC3H15, ZMPSTE24, ZNF367, ZNF532, ZNF697, ZNF706

Gene list: PMC5903287-NIHMS956886-supplement-Table 2.xls-THP3 THP4 Cds Exp Up-Gene
Study: PMC5903287
